# PMC5728719-elife-28415-fig2-data1.xlsx-11 Front V 13 Leader DE Up txt-Name

Organism: Homo sapiens
Source: Enrichr library Rummagene signatures
Set type: gene sets mined from supplementary tables of open-access papers
Resource: https://rummagene.com/

Labelled up (215):
PAX3 AK7 TOGARAM2 NRG1 GLDN AIFM3 TMEM132B SLC6A11 RGS7 KCNQ3 NANOG MOV10 CARMIL2 KLHDC7A SSTR2 SLC14A2 DRAXIN SNAP91 ART4 HRH1 HNMT MLC1 COL15A1 SLC35F4 RGR
HMX1 ARHGAP20 MBOAT1 IL13RA2 APC2 PTPN6 FGF7 PKIB NDP HOXD3 OLIG3 EGF KCNC2 OTOGL XK JAKMIP3 PLEK2 RDH10 STOML3 NEB MSX1 CRYGN RTN4RL1 HRH3 GSG1L
GABRG3 PPFIA4 CNGA2 NSUN7 UNC45B BCL11A ZIC1 CRYBA4 GREB1L NTRK2 TRPV2 RGCC TMEM117 DPEP1 SLC18A2 NKD1 NR5A2 FAH AGMO MYOM3 NANOGP8 ANKFN1 SULT1C4 HTR2C HHEX
SULT1C3 LRTM2 MAP3K9 SLIT2 RFX8 ABLIM2 OPRL1 UGT8 DLG2 RAB38 FAM13C GLRB CLCN1 RASD2 LTK BAAT GPR151 TMEM82 BEGAIN CNIH3 GRM5 KCNK2 SLC4A5 ZNRF3 GRM3
JAM2 SNCA VIP SEZ6L CERS1 DHRS3 CCNA1 AKAP6 TAL2 NXNL1 STMN2 EPHA4 BCL2L14 TRAT1 HBG1 ADGRB3 MST1R SVOPL PPP1R9A CRB2 HTR7 SLC5A12 TSHZ2 CORO2A AGT
UBAP1L MARVELD3 CDH10 NANOGP1 GDF10 ZIC3 MTTP SLAIN1 VSTM2A SYCP2 CD83 FADS6 TRPM6 LRAT SLC60A1 TEK CELSR2 RNF213 SYN3 MAMDC2 ANO3 MLPH ZNF488 DNAI7 PIEZO2
CASZ1 PTN RYR2 ACAN EN1 LRRC7 HBG2 TDRD5 ACSL6 CRHR1 EPHA10 EVA1A DNAH1 COL6A2 GC HPSE TRHR CACNB2 NOX3 APOH DMRT1 TMEM196 SERPINF2 LAMC2 OTOA
SOX13 DOCK8 SLC28A3 TNNT3 HOXB3 PPFIA2 OVOL2 FAM181A RFX4 PTPN5 GABRB3 PPM1J SCARF1 GNAO1 CALN1 HCN2 LIX1 TMC3 LRIG1 THY1 WNT7B SYT14 PLXNA4 RNF212 PLA1A
KIAA0408 TRPM8 TBX6 LINC02210-CRHR1 ODF2L PLCH1 HBE1 GALNT9 SCUBE2 CAV3 COLQ CA12 ARMC2 GABRP TTN

Study: PMC5728719
